# rb tumor suppressor/checkpoint signaling in response to dna damage

Organism: Homo sapiens
Source: Harmonizome dataset Biocarta Pathways
Set type: pathway
Association: protein-pathway associations from curated pathways
Measurement: association by literature curation

Genes (13):
ATM, CDK1, CDK2, CDK4, CDKN1A, CHEK1, E2F1, MYT1, RASGRF1, RB1, TP53, WEE1, YWHAH

Link: http://cgap.nci.nih.gov/Pathways/BioCarta/h_rbPathway
